small molecule transport: decreased (glycine betaine)
Saccharomyces cerevisiae S288C, Saccharomyces Genome Database phenotype annotations

Parent terms: is a small molecule transport: decreased

Genes whose perturbation gives this phenotype (1):
- HNM1 (Hnm1p): null, classical genetics PMID:16487344
